ZNF436 (zinc finger protein 436)
Homo sapiens, TFLink, small- and large-scale evidence

Targets (435):
TRAPPC9, PAK4, TFCP2L1, SH2D5, LRP8, ZAR1L, SLC23A1, SNX29, ANKS1B, TMEM132A, DOK4, PLCD3, KLF11, CTSD, RPL5, CFAP73, DUSP10, VSIG10L, PDXK, SACK1G, NES, UBXN6, MLXIPL, KLHL17, ACOX3,
LONP1, RDH13, CDIPT, ECH1, PNLIPRP1, LST1, PTPRS, SPATA20, SH2D3A, CRK, MCFD2, PCSK4, MT-ND4, ABHD6, CD7, GGA1, FOXN4, HSD11B1L, ACTRT2, MAST3, CENPU, SMARCC2, SPTBN4, GFER, PTK6,
SMAD3, CERS4, ATP6V0E2, SYTL1, IFI27, S100A9, GRB7, CKM, STAB2, TMOD3, IDH3G, EPN3, NPVF, WDR36, PEPD, HEXA, NEURL1, C1QTNF8, PRR14, GRAP2, DRAM1, GTF2H4, MAP3K11, NKPD1, SRPK2,
TRAK1, CIZ1, RPA1, ACOT8, BCAR3, SPDEF, DACT3, GBX2, SPOCD1, KCNH3, TEFM, PLXND1, TEX38, MED7, OSM, SSUH2, KLK8, NR5A1, NUDT14, EML1, ZMAT2, SF3A2, SEMA4F, BEGAIN, ANKRD18A,
SYNGR2, DDX11, GCNT3, MVB12A, BRCA2, PIH1D1, ACTMAP, FBLN2, CAMKK1, HGFAC, CSRNP1, ALPL, PIDD1, NDUFB10, NOSIP, TMEM125, TNFRSF13B, SAMD11, GCC2, SCFD1, KISS1, NIPAL4, DENND3, TBX21, HIPK1,
POLM, PLOD2, SRC, SH2B3, FBXO2, ABCA7, HDAC1, ARHGAP45, CD81, HPS3, GMFG, PIANP, EMID1, TMC8, BMP7, ABCG4, PLA2G6, RHOF, ZNF514, PITPNA, ECE1, SLC2A1, DNAH2, SSPOP, FUT1,
LRRC34, VARS2, ZSCAN25, P2RY1, RIPOR1, PRSS27, ELK3, AKT2, MAP3K10, ALK, HID1, ATP8B4, COL6A3, ARHGEF19, CACTIN, SEPTIN2, TIMM44, HLA-DPB1, OVOL2, SLC8A2, MELTF, COG5, CCDC78, SLC38A10, AMBP,
TMEM59L, SPSB1, CSTF1, ZFYVE28, PROSER2, STK10, ANKRD54, TMPRSS9, CIC, KLC3, PLEKHA7, PGLS, MICAL2, ZNF221, NCF4, CMTM8, GORASP1, ADAP2, FBXO17, PALM, GAMT, CUX1, TRIM62, PRKCSH, ESAM,
DPF1, ABTB1, MFNG, GALNT6, HBS1L, SEPTIN9, LRRC45, CELA3B, FADS1, MYO15B, FCHO1, SLC8B1, NDRG1, SREBF1, KISS1R, NKAIN4, ZNF226, FBXL19, GABBR2, PIK3R2, EEFSEC, ITIH1, STPG3, OLFM1, GPR137,
RHOBTB2, ZSWIM3, CATSPERG, TPM4, HAGHL, BBIP1, EPS8L1, TRPV3, SGCA, ANPEP, NELFA, PKMYT1, PRR22, RPA2, FKBP8, KXD1, SLC25A20, BTBD2, MRI1, AKNA, TMEM259, MMP2, FBN3, CCDC71, DVL3,
DEPDC4, ZNF573, RHBDF1, GHRHR, NUCB1, MAPK11, ELOVL6, CXXC5, TMEM200B, YIPF6, ARIH2, NMRK2, MAN1C1, PBLD, ESPN, RBX1, IGFBP6, STH, PRR5, KRT14, MDFI, PLD3, CES5A, NPR3, TRAF2,
ATOSA, LASP1, NBEAL2, PABIR1, NEK7, PFKL, MTHFSD, C2orf72, UNC13A, SARS2, AP2S1, EEPD1, PRMT1, NICOL1, VGLL4, PSMF1, KIAA0930, ASPHD2, SMYD4, SLC11A2, CTIF, ARHGEF16, FBXW2, STARD10, SCAMP4,
C1QTNF1, TNFRSF18, TTC39A, TMC6, LOXL1, TPRA1, CIT, AIFM3, ADAT3, NELFB, LRRC25, PC, RHBDL1, SUPT5H, RHCE, BCAS4, NAPG, CNGB1, APRT, LAD1, RASL12, CCDC42, ATIC, CSK, ATP2C2,
SPINT2, RBM42, LCTL, CERKL, SLC30A3, PRKD2, TOGARAM2, SIRT6, CCDC12, AURKA, ARHGAP4, PLIN4, BTG2, ADCY7, RASL10A, MDS2, HSPB7, ATG4D, GTPBP3, ZNF746, ATPAF1, ADGRG1, KRTDAP, DOCK7, LZTS3,
PRUNE1, RASAL1, DPP7, NEK6, UNC119, MAP1S, POU6F1, SPAG1, IQCE, PPP2R2C, TMEM273, PLEKHA6, KCNQ2, ANKRD18B, ECHDC2, FERMT3, FGF21, RFXANK, KRTAP13-4, SMCO4, ALDH3B1, YIF1B, CYP4F22, NR4A1, FSCN1,
TAF4B, SHKBP1, CSF2RB, FIBCD1, RAI1, POLR2F, MYO18B, PELI3, TSPAN31, HNRNPU, CCDC136, TMEM44, MDGA1, REEP6, TRPV1, SHOC2, ING1, UQCR11, TGFBR3L, SIN3A, ULK3, ADAMTSL5, PIM3, ETV4, ALOX5,
ERCC1, TSC2, SAXO5, PPARGC1B, EYA2, MTX1, SYNGR3, MFGE8, SEMA4A, HBA1, LDLRAP1, CROCC, MYO7A, HJV, THBS3, TEDC1, BEAN1, SLC44A4, PACSIN3, TAOK1, TRMT1, CTSW, PACSIN1, TCF3, VIPR1,
ITK, GLIPR2, SLC4A11, RNASEL, RGS14, HSPA12A, SFTPC, CCDC117, RAC1, PDGFRB
